# PIP2(16:1(9Z)/18:1(9Z))

Organism: Homo sapiens
Source: Harmonizome dataset HMDB Metabolites of Enzymes
Set type: metabolite
Association: protein-metabolite associations by manual literature curation
Measurement: association by literature curation

Genes (80):
ATP8B1, PLCXD1, INPP5D, PITPNC1, PIK3CG, ATP10D, PITPNM2, PLTP, PIGM, INPPL1, PIGX, PIGG, ATP11C, PIGU, PLCH2, PTDSS2, PIGV, PLCZ1, PLCD3, PLCG2, ATP8B2, ACAP1, ATP11A, PIGW, ATP8A1,
PLCD4, PIGY, PLCB1, PIGC, PLSCR4, PLCXD2, PIGZ, PIGN, PLCXD3, ATP10B, PTDSS1, PITPNM3, PIP4P2, PIGQ, PIK3CA, PISD, PLCD1, PLCE1, PREX1, ATP8B3, PLCH1, PIGT, ATP9A, PTEN, ATP8B4,
PITPNM1, PLCB3, PIGH, PIGF, PLCB4, PIGS, ATP11B, PLSCR1, ATP10A, PIGA, CAVIN2, PLCB2, PIK3CB, PIGB, PLSCR2, PLA1A, PLCG1, PLEKHA8, PLSCR5, PIGO, PIK3C3, ATP8A2, PITPNB, ASAP1, PLSCR3,
PIGL, PITPNA, PIP4P1, TPTE2, PIK3CD

Link: http://www.hmdb.ca/metabolites/HMDB10055
